microRNA set: Osteosarcoma
Species: Homo sapiens
Database: miEAA, miRWalk Diseases mature

microRNAs (10):
- hsa-miR-101-3p
- hsa-miR-133a-3p
- hsa-miR-140-5p
- hsa-miR-143-3p
- hsa-miR-145-5p
- hsa-miR-21-5p
- hsa-miR-223-3p
- hsa-miR-34b-3p
- hsa-miR-34c-5p
- hsa-miR-433-3p
